# NCIH661

Organism: Homo sapiens
Source: Harmonizome dataset CCLE Cell Line Gene Expression Profiles
Set type: cell line
Association: gene-cell line associations by differential expression of gene across cell lines
Measurement: gene expression by microarray

High expression (376):
CDH10, STK31, FOXE3, ADAM18, SFRP4, CFL2, CCM2L, OSGEPL1, CPLANE1, SF3B1, RBP7, FBXO27, CYP20A1, GASK1B, ICA1L, DPPA4, RALGAPA1, BRMS1L, LOC100130700, PPP2R3C, FGFBP3, CCNYL1, BBS7, ZNF546, SNX6,
WDR75, POGLUT3, C7orf57, COLGALT2, GBA3, SEMA3D, LINC01551, COL5A2, MRPS30, COL11A1, SUGT1, COLEC12, CFAP95, SUSD5, FOXP2, SRP54, LMAN2L, CALCR, CRB1, PARD3B, CCNA2, NDUFS1, ANKRD33B, TSPAN12, SPATA45,
MATN3, HDIP1, PSMA6, DDX43, FAM177A1, MAP2, TEX11, CDH6, NR2E1, ZFR, SCFD1, USH2A, PCLO, ADAMTS18, SGO2, PRORP, POC1B, ODAD3, FPGT, DPF1, GPC4, RPS16, ENTREP1, ZNF507, DPPA2,
SOX3, SEMA3E, ORMDL1, EIF4E3, C5orf34, EID2, CTNNA3, MED29, PSMC4, EMILIN3, BMPR2, TYMSOS, LINC00472, ZNF675, EGF, SPATA22, L1TD1, ARL6IP6, MYL12B, SERTAD1, SLC30A8, CLDN23, GPRASP3, EIF3K, ZFP64,
HORMAD2, MBIP, LARP4, NBEAL1, ZNF573, ELFN1, ZNF607, AFG1L, CYP26A1, HCN1, SLC38A4, G2E3, ZNF780A, PCDH7, PRIM2, ADAM2, CNTN6, EVI5, ZNF846, EID2B, TIMELESS, HMCN1, CRISPLD1, DSEL, CHST14,
TMEM220, PRTG, EPB41L3, MALSU1, PSMD8, TWSG1, COL4A5, FAM171B, SLC7A9, ATP23, PI15, DTD2, ZNF695, PDCD5, FZD2, LRRN3, C19orf12, CDH7, LINC00052, BRDT, CCDC160, ZNF829, ZBTB37, TRMT1L, CETN3,
CAPN11, GALNT17, ATP13A2, KLHL7, USP26, RFPL3S, POLR2B, PRELID2, TPTE, UGGT1, PAF1, HYAL4, SUN3, GCG, HS6ST2, ROPN1L, ECH1, RNF2, TMEM237, SIRT2, MEIOB, PPP4R1, SAMD4A, TMEM88, BAZ1A,
ZNF876P, NDUFB3, SLC25A24, CADM2, SLC7A10, HFE, CNPY4, HS3ST5, FAM9C, LINC01549, SIX3, DUSP15, METTL21A, GPC3, ZFP30, SAMD4B, COL3A1, MAPK9, SIKE1, ITGAV, NUDT19, NEK3, ARMCX5, HIBCH, MMP10,
DPYD, ZNF568, HECTD1, STARD3NL, PRAG1, TRIM37, NRAS, FRZB, SALL4, TAF1B, CLUL1, POP4, WFIKKN1, PTPN2, CABLES1, SARS2, NECAB1, FOXG1, TMEM165, ALS2, NIF3L1, ATP1B2, ZDHHC15, LPIN2, UNC50,
MMP25, ARHGEF26, B4GALT6, SLC25A43, GLMN, HAT1, ADGRL2, ZNF569, FKBP10, GLO1, MYLK3, CCDC89, TIMM50, KCNE1, PALM3, TRPV3, SEMA4F, ARL13B, ZBTB40, FGD1, NOG, STRN3, HBEGF, ULK4, EFR3B,
IRAK1BP1, TMEM14A, ECEL1, SLC7A3, MAMDC2, SGCB, JAM3, ADGRL3, PTPN21, ARMCX2, SLN, MEIOC, ZNF570, CMTR1, UPK1A, CYP2E1, ZCCHC12, ABI2, LY6H, FASTKD2, LOC375196, GBX2, FILIP1, RTCA, CTPS1,
BTBD3, ADAP2, ERBB4, TCEAL9, POFUT1, LIN28B, ESX1, GJA3, CLCC1, MED21, TAF9B, PLEKHG2, PTCHD1, SLC29A1, LUZP2, PAX6, MYOZ3, PIGK, OR8D2, TM7SF3, KIRREL2, OGFRL1, SYCP2, FER1L5, FRRS1L,
MICA, SERTAD3, HCCS, PGRMC1, ULBP1, LINC00467, IDH1-AS1, LINC00540, ERVMER34-1, LOC100505501, BCHE, VAMP7, GULP1, TMED5, RASL10A, DMD, MID1, FAM217B, CALY, OR3A1, LOC728613, AKT2, SEMA3C, CDH4, PPP1R14A,
HPCAL4, SP3, ZNF420, CKAP2, TYW5, GPRASP1, LOC653739, TMED9, EAPP, TMEM9, ZNF711, SNX12, EBI3, SRP72, DPY19L3, MICB, OLFM3, SPTSSA, ANKRD30A, HUS1, ZNF471, ETV1, CTNNA2, CCNB3, PCDH9,
PROS1, PLAAT5, JPH3, MDFIC, HSPA13, DLX2, COX6A2, LOC100289092, ASNSD1, ACOT9, TCF24, OSR2, LZIC, CSMD3, TTPAL, SLC66A3, LOC648987, LAMA4, NPAS3, UACA, TYRP1, GPR171, CTF1, DLX1, GATA5,
AP4S1

Low expression (186):
GOT2, IRAK1, KRT20, UPB1, TRMT44, ZNF414, UBALD2, TBX5, HTR6, BTG1, YPEL3, HHLA2, SLC33A2, GIGYF1, ZNF16, FANCF, CRYBA2, BHLHE22, EN1, CMTR2, CFAP43, ARMH1, BTN3A2, TRIM51, C8A,
LRRC14, TIMM10B, CHRNG, HLA-A, YTHDC1, TTC39C, S100A13, ZBTB49, LMOD3, ZNF544, CLEC12A, SHANK2-AS3, ZMAT4, PAAF1, OTUD5, PROX2, TBCEL, NFKBIL1, ALDH3B2, SETD6, SLC2A1, FCSK, MAPK4, TRIM44, SCGB2A1,
ZBTB22, ZNF683, ASB7, IPPK, BDH2, EGR4, CCNH, RAPGEF4, PPP3CA-DT, ATG4B, ARHGAP35, UBXN6, DIRC3, CD55, EPB41L4A-AS1, AARS1, RSL1D1, BMP2K, LOC100652999, TAPBPL, SHC1, FOXA3, LCN12, LOC100506459, C1orf87,
TBL1XR1, TRIM54, TIGD6, GRM8, PLCL1, PPP1R7, KLF6, SLC41A3, WBP2, KRT40, CASC2, PIH1D1, ETS2, CHD2, PPP3CB, KLK9, ZER1, PLEKHS1, TIFA, CD47, MPIG6B, EMX1, GLUL, SBNO2, MAP2K7,
IPO8, ABLIM1, SLC25A47, LOC100127974, IQSEC3, APOLD1, OLIG2, DDIT4, MOCS1, FAM47C, MPPED2, FAM107B, LINC00488, CARF, LINC00862, TBC1D15, DNAAF8, TSC1, ESRRA, CASP4, IL20RA, HEPACAM2, THAP4, SPAG17, C11orf87,
TIGD2, SETDB1, IFNW1, TRIM61, DPH6, PLD4, MYLIP, TUBB1, NOP14, ZBTB45, WDR90, OSBPL3, SET, PSMA8, ARHGAP6, PRSS54, DCST2, SMARCA4, UBE2E2, AICDA, NDUFA10, PMPCA, DPP7, NSUN4, KRT10-AS1,
SRSF8, SP100, RNF4, PNOC, AKAP8, TEX35, RASAL3, ANKZF1, CCDC196, TRMT10A, AHSG, WHAMM, ZNF831, SPACA3, SHC3, CACNA2D3, LOC285095, MTERF4, CSTF2T, LOC100507311, MAP3K5, CCDC71L, LOC286437, SLC6A11, ING4,
C1RL, C8orf33, SRCAP, GOLPH3L, GALNT7, ZNF395, RPL8, BICRA, TRIM4, SLC35F4, PRKD2
